Set: GOBP_NEGATIVE_REGULATION_OF_TYPE_B_PANCREATIC_CELL_APOPTOTIC_PROCESS
Species: Mus musculus
Database: MSigDB 2026.2.Mm, GO biological process
Description: negative regulation of type B pancreatic cell apoptotic process
Exact source: GO:2000675

Members (8):
- Cartpt (CART prepropeptide)
- Cast (calpastatin)
- Neurod1 (neurogenic differentiation 1)
- Ngf (nerve growth factor)
- Pdx1 (pancreatic and duodenal homeobox 1)
- Srsf6 (serine and arginine-rich splicing factor 6)
- Tcf7l2 (transcription factor 7 like 2, T cell specific, HMG box)
- Wfs1 (wolframin ER transmembrane glycoprotein)
